Organism: Mus musculus (genes given as human orthologs)
Source: Harmonizome dataset MPO Gene-Phenotype Associations
Set type: phenotype
Association: gene-phenotype associations from phenotyping studies of knockout mice
Measurement: association by various assays depending on phenotype

Genes (25):
- KLF1 (KLF transcription factor 1)
- HJV (hemojuvelin BMP co-receptor)
- SPIC (Spi-C transcription factor)
- TFRC (transferrin receptor)
- LTF (lactotransferrin)
- TFR2 (transferrin receptor 2)
- TRIB1 (tribbles pseudokinase 1)
- KCNN4 (potassium calcium-activated channel subfamily N member 4)
- SLC40A1 (solute carrier family 40 member 1)
- EPB41 (erythrocyte membrane protein band 4.1)
- EXOC6 (exocyst complex component 6)
- PRKAG1 (protein kinase AMP-activated non-catalytic subunit gamma 1)
- IREB2 (iron responsive element binding protein 2)
- CP (ceruloplasmin)
- ANK1 (ankyrin 1)
- HFE (homeostatic iron regulator)
- FBXL5 (F-box and leucine rich repeat protein 5)
- TMPRSS6 (transmembrane serine protease 6)
- IL10 (interleukin 10)
- HYAL2 (hyaluronidase 2)
- EPB42 (erythrocyte membrane protein band 4.2)
- HAMP (hepcidin antimicrobial peptide)
- UROS (uroporphyrinogen III synthase)
- SPTA1 (spectrin alpha, erythrocytic 1)
- ADD2 (adducin 2)

Gene set: abnormal spleen iron level
anomaly in the amount of iron present in the spleen tissue (Mammalian Phenotype Ontology, MP_0008739)
Link: http://www.informatics.jax.org/searches/Phat.cgi?id=MP:0008739
